RS411 HAEMATOPOIETIC AND LYMPHOID TISSUE
Homo sapiens, Enrichr library Cancer Cell Line Encyclopedia

Set type: genes highly expressed in a cancer cell line relative to other lines
Resource: https://portals.broadinstitute.org/ccle/home

Genes (188):
ABHD4, ADGRG7, AFF1, ANKLE1, ANXA2R, APBA1, ARMC2, ARPP21, ATP8B4, ATRNL1, BCL2, BRF1, C1orf162, C4orf54, CACNA2D4, CAPSL, CARD9, CCDC81, CCL1, CD19, CD72, CD79A, CD96, CEACAM21, CETP,
CIITA, CLEC11A, CLEC14A, CLEC2D, CLECL1, CMTM2, COX8C, CPXM1, CSF1R, CST7, DAD1, DAZL, DENND6B, DIPK1C, DNAJC4, DNTT, DOK3, DPT, ERG, EVA1B, F13A1, FBXW4P1, FGF9, FLJ45513, FLT3,
FRMPD1, GBGT1, GP9, GZMA, H4C6, HGC6.3, HLX, HMHB1, HMX2, HRH4, HTR1F, HTRA3, IGHM, IGLL1, INKA1, ITPKA, KCNA5, KCNA6, KCNMB1, KRTAP19-3, LAMP5, LAT2, LCN10, LCN8, LDHC,
LEF1, LGR6, LILRA2, LILRB2, LILRB4, LIMS2, LINC00163, LINC00226, LINC02909, LIPC, LOC100128590, LOC100128751, LOC100130458, LOC100288432, LOC100505481, LOC100505697, LOC100505801, LOC100505976, LOC100506012, LOC100506124, LOC100506606, LOC100507049, LOC100507054, LOC100507190, LOC100507193,
LOC100507254, LOC100507278, LOC100507392, LOC100507449, LOC100653021, LOC286367, LOC339524, LOC390940, LOC641518, LOC728175, LPAR4, LPAR5, LRP2BP, LTK, LY86, LY9, MEGF10, MICAL1, MIGA2, MT1G, MYH13, MYO18B, NEGR1, NIBAN3, NKG7,
NLRP3, NRXN2, OR1F2P, P2RX1, PAN3, PARP15, PARVG, PHYHD1, PPP2R5C, PRKCE, PRL, PRSS12, PTPRCAP, PTPRR, R3HCC1L, RAG1, RAG2, RASGRP2, RNASEH2B, RUNDC3B, SCML4, SERPINB12, SH2D2A, SH2D3C, SLA,
SLAMF1, SLC22A16, SLC6A13, SLC7A3, SMAD9, SMIM24, SNX22, SPATA9, SPN, SRPK3, SSR4P1, STIM2, TAKR, TAPT1, TASL, TBC1D14, TMEM221, TMEM71, TMEM74, TMIE, TNFSF4, TPH2, TRAC, TRAJ41, TSGA10IP,
TTPA, TUBA8, VAT1L, VESTAR, VPREB1, WNT8A, XPNPEP2, ZAP70, ZCCHC7, ZFAND2B, ZNF107, ZNF70, ZNF771
